Organism: Bos taurus
Source: Gene Ontology annotations
Aspect: biological process
Evidence codes: IBA biological aspect of ancestor

Genes annotated directly (1):
- PLEKHO2 (pleckstrin homology domain containing O2): involved in, IBA

GO term: macrophage apoptotic process
Any apoptotic process in a macrophage, a mononuclear phagocyte present in a variety of tissues.
Identifier: GO:0071888
Parent terms: is a inflammatory cell apoptotic process; is a myeloid cell apoptotic process; is a leukocyte apoptotic process
